# regulation of endothelial cell proliferation (GO:0001936)

Organism: Mus musculus
Source: miEAA, GO Annotations indirect mature

microRNAs (10):
mmu-let-7b-5p mmu-miR-106b-5p mmu-miR-122-5p mmu-miR-15a-5p mmu-miR-17-5p mmu-miR-20a-5p mmu-miR-26a-5p mmu-miR-27a-3p mmu-miR-324-3p mmu-miR-503-5p
